Organism: Homo sapiens
Source: DGIdb

Targets (6):
- ANPEP (alanyl aminopeptidase, membrane): NCI
- FCGR3A (Fc gamma receptor IIIa): NCI
- GNRH1 (gonadotropin releasing hormone 1): NCI
- LTA4H (leukotriene A4 hydrolase): inhibitor; GuideToPharmacology, TTD
- MYC (MYC proto-oncogene, bHLH transcription factor): NCI
- PRL (prolactin): NCI

Compound: UBENIMEX
